Trim71
Mus musculus, miEAA, miRTarBase mature

microRNAs (17):
mmu-let-7a-5p, mmu-let-7e-5p, mmu-miR-125a-5p, mmu-miR-125b-5p, mmu-miR-128-3p, mmu-miR-188-3p, mmu-miR-3057-3p, mmu-miR-329-3p, mmu-miR-351-5p, mmu-miR-362-3p, mmu-miR-466h-5p, mmu-miR-466j, mmu-miR-466m-5p, mmu-miR-466q, mmu-miR-669m-5p, mmu-miR-670-5p, mmu-miR-696
